# CHiP HCIF1-20581084

Organism: Mus musculus
Source: Enrichr library ESCAPE
Set type: gene sets from embryonic stem cell studies: binding targets, perturbation responses, interactions and screen hits
Resource: http://www.maayanlab.net/ESCAPE/

Genes (306):
AK129128, Lsg1, Ifrd1, Zfp84, Cdk5, Rangap1, Zfp738, Hspa9, Zfp263, Pum3, Llgl1, Slc35b4, Snx27, Rnf44, Tmem129, Zfp691, Acp2, Rps23, Sharpin, Cdk12, Nudcd3, Xpc, Ints9, Nosip, Klhdc4,
Chmp4b, Iftap, Zfp219, Pprc1, Vti1b, Lsm3, Ndufa7, Ppp2r3c, Slc25a11, Chchd4, AU020772, Kbtbd7, AW011752, Mmachc, Mrps25, Gtf3c6, Gpr108, Zdhhc14, Ufd1, Tial1, Cmss1, H4c8, Tha1, Fbxo48, Ttc14,
Ilf2, Ubr2, Pisd-ps2, Uqcrh, Zcchc8, Mob1a, Rab11a, Mrps14, A630052C17Rik, Tia1, Fbxw11, Bub3, Asxl1, C030016D13Rik, Kbtbd6, Ppp1r12b, Hspa4, Grk4, Prmt6, Mre11a, Gtf2h4, AI553587, Slc25a19, Zfp444, Cntf,
Cntd1, Timm22, Edrf1, Ric8b, Cyb5d1, Sdccag8, Dync1i2, Slc9d1, Gdi2, Alkbh8, Ccdc163, Naa38, Mrpl47, Cdc45, Zfp408, Psmc5, Rnf167, Zfp286, 2210016L21Rik, Clec16a, Brca1, TPTE2, Bod1, Wdr77, Fam168a,
Atp5pb, Vps50, Hmbox1, Nfkbib, 9430015G10Rik, Rab29, Mrpl50, Nsun3, Rps6kb1, Nmt1, Dhx33, Ppme1, Ireb2, Nbr1, Ormdl3, Ftsj3, Tmem101, Polr3e, Ciao2a, Rps28, Rpl27, Cdc25a, Eny2, Eml6, Zmat5,
Irf3, Snhg16, Scg3, Fam53c, Enkd1, Hmg20a, Arsk, Nop14, Ddx23, Vps25, Uba5, Rab1b, Cdca3, Denr, St3gal2, Cbx1, Cct5, Nudt21, Zfp91, Katnb1, Tacc3, Sfswap, Luc7l2, Btrc, Tmem43,
Eif4a3, Ift20, Zfp689, Ppp2r5b, Ankrd49, Ankfy1, Rpl10a, Zfp82, Arf3, Usp5, Sirt2, Pno1, Sugp1, Mau2, Rps27a, Rubcn, Crebzf, Ube2d3, Suclg1, Kctd5, Rbm39, Rps18, Acad11, Ndc1, Prpf31,
Lcorl, Mettl26, Krr1, Phb1, Maf1, Dhx38, Txnl4b, Cep162, Prmt5, Csnk2b, Dffa, Gsk3a, Ing3, Cic, Mrpl34, Qrich1, Banp, Yipf2, AW495713, Prim1, Zfp189, Cfap418, Mdh2, Lrrc41, Rpl26,
Erh, Ap2m1, Smarcc2, Ndufb5, Ctu1, Prrg2, Shmt2, Ralgapb, Fto, Mzf1, Trim23, Polg, Timm29, Rps19, Fmc1, Unk, Tfpt, Prpf19, Zfp354a, Acp6, Abcf2, Zfp566, Atpsckmt, Tubd1, Cep170,
Cstf2t, BC009118, Atg13, Thap11, Spsb3, Peak1, Psmf1, Nudt13, BC008163, Elp6, Kif2c, Nubp2, Zbtb40, Tssc4, BAT4, Gtse1, Cope, Cct8, Lta4h, Btbd10, Cox11, Rpia, Qtrt2, Vrk1, Styxl1,
Wdr27, Nelfa, Cenpt, Dbr1, Mrpl42, Dffb, Ywhag, Uqcr10, BC088983, 1600012H06Rik, Bcl2l12, Ddx49, Syt3, Smug1, Fbxl19, Abi1, Cant1, Trappc13, Rps7, Tipin, Polrmt, Ndufs7, Nudcd1, Sall4, Gfus,
Zfyve1, Timm9, Tnfaip1, Ccdc57, Mrpl11, Prcc, Stxbp4, Rpp38, Tmem94, Haus6, Pemt, Vps52, Ogfod1, Edem3, Harbi1, Pcm1, BC046331, Phf12, Rexo4, Gtf2i, Supt5, Taco1, Rpgrip1l, Fbxo8, Chchd3,
Rnase4, Rraga, Knl1, Zfp661, Rbm15, Arhgap1

Study: PMID:20581084
